Organism: Mus musculus
Source: Alliance of Genome Resources disease annotations
Evidence codes: IEA electronic annotation

Associated genes (1):
- Atp2b3 (ATPase, Ca++ transporting, plasma membrane 3): implicated via orthology, IEA based on ATP2B3 (Hsa)

Disease: X-linked spinocerebellar ataxia 1
An X-linked cerebellar ataxia characterized by hypotonia at birth, delayed motor development, gait ataxia, difficulty standing, dysarthria, and slow eye movements that has material basis in hemizygous mutation in the ATP2B3 gene on chromosome Xq28.
Identifier: DOID:0111829
Synonyms: ATP2B3-RELATED DISORDER; Olivopontocerebellar Atrophy, X-Linked; OPCAX; OPCA, X-Linked; SCAX1; X-linked progressive cerebellar ataxia
Parent terms: is a X-linked recessive disease; is a X-linked cerebellar ataxia; is a olivopontocerebellar atrophy; is a Spinocerebellar Ataxias
